# DTX2

Organism: Homo sapiens
Source: miEAA, miRTarBase mature

microRNAs (22):
hsa-miR-6827-5p, hsa-miR-4707-5p, hsa-miR-1909-3p, hsa-miR-1207-5p, hsa-miR-6870-5p, hsa-miR-1343-5p, hsa-miR-6798-5p, hsa-miR-4692, hsa-miR-6893-5p, hsa-miR-940, hsa-miR-4763-3p, hsa-miR-6722-3p, hsa-miR-4716-3p, hsa-miR-6794-5p, hsa-miR-4514, hsa-miR-6808-5p, hsa-miR-4723-5p, hsa-miR-1225-3p, hsa-miR-20a-5p, hsa-miR-939-5p, hsa-miR-7111-5p, hsa-miR-5698
